Gene list: Ossifying Fibromyxoid Tumor
Species: Homo sapiens
Database: Harmonizome dataset DisGeNET Gene-Disease Associations
Link: https://www.disgenet.org/browser/0/1/0/C1266128
Set type: disease
Association: gene-disease associations curated from genetic association studies
Measurement: genetic association by data aggregation from genome-wide association and other genetic association studies

Genes (16):
- BCOR (BCL6 corepressor)
- BCORL1 (BCL6 corepressor like 1)
- CREB3L2 (cAMP responsive element binding protein 3 like 2)
- CREBBP (CREB binding lysine acetyltransferase)
- ENO2 (enolase 2)
- EP400 (E1A binding protein p400)
- EPC1 (enhancer of polycomb 1)
- FUS (FUS DNA/RNA binding protein)
- INSM1 (INSM transcriptional repressor 1)
- KDM2A (lysine demethylase 2A)
- MEAF6 (MYST/Esa1 associated factor 6)
- MUC4 (mucin 4, cell surface associated)
- PHF1 (PHD finger protein 1)
- TFE3 (transcription factor binding to IGHM enhancer 3)
- WWTR1 (WW domain containing transcription regulator 1)
- ZC3H7B (zinc finger CCCH-type containing 7B)
